Organism: Homo sapiens
Source: ChEA3 tissue library, pancreas
Content: genes co-expressed with the factor in samples of this tissue

Co-expressed genes (300):
SAC3D1, RITA1, RPUSD2, UBTD1, FADD, RPS2, MRPS34, HPS6, PPP1CA, THAP4, TIGD3, SLC25A11, TMEM121, PGP, WRAP53, MRPL28, EMC8, EEF2KMT, PUSL1, ZNF511, CDCA4, TEDC2, SNRPB, MRPL11, NUDT8,
RPL8, HMBS, PXMP2, DCPS, MPG, ZNHIT2, TMEM39B, PRCC, AIP, RIOX1, UBE2J2, ADISSP, JMJD7, NAIF1, JMJD4, SCAMP3, CPLANE2, PDF, RNF26, ZNRD2, CDK4, UBAC1, DDX28, AURKAIP1, RP11-364L4.1,
NOB1, TUFM, APRT, ABHD8, STK32C, CDT1, ACOT2, MYG1, TEAD4, SHISA4, NTHL1, FAM241B, DCTPP1, FAU, ACOT7, RP11-778D9.4, FJX1, KIF22, ALKBH2, TK1, SCYL1, FCRLB, RP11-324J13.1, COX8A, CCNQ,
STUB1, PUF60, TSR3, ACBD6, ERI3, MYBL2, MRPL12, BCKDK, PACSIN3, FIBP, RPS3, PFN1, NDUFS3, SRM, PRELID1, INTS5, UBE2M, MTX1, MRPL4, ADRM1, NAXE, CSNK2B, RPS2P7, AHCY, ZFPL1,
MAD2L2, KTI12, RPL13AP20, H2AX, NELFE, MRPL37, RP11-122G18.7, CUEDC2, RPSAP19, PARD6A, PARS2, UBAC2, EIF5A, BAD, BANF1, BRMS1, FANCG, SRSF9, C11orf98, CTU2, TACO1, ZNF581, FEN1, SNRNP25, ALDOA,
ACOT1, ECI1, PSMC3, DLK2, ADPRS, CHST14, ZNF672, FBXO6, IMP4, MRPL43, TUBA1B, ORAI1, MLST8, NABP2, CDK2AP2, AKT1S1, MRPL21, POLR2E, NFKBIL1, IRAK1, NPM3, ALYREF, MRPL17, ALG1, FARSA,
ACD, DEXI, AKR7A2, CFL1, TLCD1, CCDC102A, UCK2, SAE1, CCDC85B, THAP3, NUTF2, PLK1, RBM42, CLPP, MCM2, RAD51, SUV39H1, RP11-96L14.7, POLDIP2, DCUN1D5, HYAL3, ASB13, RPP25, EED, SIGMAR1,
UBL7, CYC1, NCAPH, ZNF593, CATSPERZ, HDHD5, RUVBL2, MLF2, ARMC6, EMC9, CCNE1, ANKRD16, RP11-452G18.2, SPINDOC, CDC20, RP11-107F6.4, FLYWCH2, DVL2, TMEM203, MRGBP, TCF19, GEMIN4, SLC61A1, NUP93, SNTA1,
SIVA1, DHRS13, ERAL1, GINS2, CCDC86, PSRC1, CIB2, PSMB2, POLD2, ZMYND19, NDUFS8, IPO4, PEX14, TOE1, POC1A, TRAIP, DUS2, COA4, ECHS1, TIMM23, TUBG1, GPKOW, RNASEH2A, ZNF771, CD320,
ISL2, GFER, NUFIP1, PSMD8, MRPS16, EIF3F, PA2G4, VPS72, RALY, HMGN2P17, EIF6, RPSAP49, RPS2P48, TSEN34, B4GAT1, BYSL, DDX49, DCLRE1B, FKBPL, KEAP1, ST6GALNAC4, APH1A, ATG101, SEPHS1, RP11-113C12.2,
NUDT16L1, LAMTOR1, NOC2L, RPSAP4, UBL4A, SGTA, MRPL38, ZBTB45, KCTD5, RPL13AP3, ERFE, RPSAP17, SNX17, PHF19, KIFC1, PPP1R14B, RAE1, E2F1, FAM86C2P, MTFP1, PRMT5, RPS3P6, MCM5, TFPT, EEF1GP5,
PSMA7, IMP3, TUBB4B, FANCE, RPS2P6, RPL18AP3, RPL15P20, MAF1, TRMT112, AHSA1, BCL2L12, AURKB, KDM4D, ATAD3A, RPS10P3, RHNO1, YIF1A, MRPS2, NDUFB10, ZNF408, CENPO, CTD-2184D3.1, AC007365.4, OVCA2, E2F8

Transcription factor: THAP11 (THAP domain containing 11)
